Bardet-Biedl syndrome 16
Drosophila melanogaster, Alliance of Genome Resources disease annotations

A Bardet-Biedl syndrome that has material basis in homozygous or compound heterozygous mutations in the SDCCAG8 gene on chromosome 1q43.

Identifier: DOID:0110138
Synonyms: BBS16
Parent terms: is a Bardet-Biedl syndrome
Evidence codes: IEA electronic annotation

Associated genes (1):
- CG45105 (uncharacterized protein): implicated via orthology, IEA based on SDCCAG8 (Hsa), Sdccag8 (Mmu)
